Hereditary multiple osteochondromas
Homo sapiens, Enrichr library Rare Diseases GeneRIF Gene Lists

Set type: genes associated with a disease
Resource: https://www.ncbi.nlm.nih.gov/gene/about-generif

Genes (18):
ALX4, COL10A1, COL2A1, CTNNB1, EXT1, EXT2, EXT3, EXTL2, EXTL3, FGFR3, LEMD3, LIF, LIFR, MATN3, PHF21A, PTH1R, PTPN11, TCF7L2
